Organism: Homo sapiens
Source: ChEA3, Enrichr query co-occurrence library
Content: the 300 genes that most often appear with the factor in gene lists submitted for enrichment analysis

Co-occurring genes (299):
HOXC4, HOXC8, HOXC9, HOXC5, HOXC10, HOXA5, HOXB7, HOXA10, HOXB6, TGFBI, CYP1B1, BHLHE40, DDR2, COL1A1, HOXB3, HOXB2, IGFBP5, EGR1, HOXB5, WNT5A, HOXA7, CCN1, CXCL10, NR2F2, AURKB,
FOXC1, MEIS2, PXDN, IGFBP3, GPNMB, FOS, HTRA1, COL3A1, TWIST1, DKK1, CCN2, NCOA3, MGP, HOXA9, ADM, HOXB8, CCL2, TIMP3, PTP4A3, PCDHB16, COL5A1, TNC, OSER1, TINAGL1, CAV1,
SNAI2, SERPINB8, PRRX1, SOX9, PMEPA1, COL1A2, LGALS1, HOXB4, HOXD8, HOXB9, ID3, OSR2, TXNIP, THBS1, FST, IRX3, ACTA2, ADAMTS1, THBS2, PDGFRA, HOXA3, ALDH1A3, SERPINE1, SULF1, CXCL12,
SPARC, MAFB, FADS1, DDIT4, PXMP2, FN1, EFEMP1, IGFBP4, MSX1, SGK1, DUSP6, SIX1, SERPINF1, FBN1, CCND1, COL5A2, NNMT, GATA3, DCN, HOXD10, PRSS23, NR2F1, LUM, FOSL1, TAGLN,
IGFBP2, GJA1, LOX, VCAN, MLF2, RRM2, IER3, ATF3, FOXD1, S100A4, EMP1, SOX4, TPM1, BMP4, CXXC1, EFNB2, HMOX1, MECOM, COL11A1, SERPINE2, PPARG, IGFBP6, GREM1, POSTN, CDH11,
FOSB, COL4A1, COL12A1, PLAU, PHLDA1, LTBP3, DLEC1, HSPB8, LRIG1, MMP2, LGALS3BP, COL4A2, ANXA2, NUPR1, CCDC80, TOP2A, FHL2, KLF4, ANXA3, PGF, PITX1, STC2, CDKN1A, BAMBI, SLIT2,
PITX2, SMIM29, TFAP2A, MYL9, LOXL2, MT2A, MYLK, COL6A3, ID1, HOOK2, FZD2, PTX3, MEIS1, EDN1, SLC7A5, CTDSP2, SEMA3C, CCND2, DPYSL2, ONECUT2, CSTB, DUSP4, MYC, TBX2, ID2,
TGFBR3, S100A6, LEF1, NFIB, CNTN1, TBX3, TIMP1, EGR3, CTHRC1, PLAGL1, ANXA1, G0S2, CPA4, JUN, FLRT2, INHBA, GATA6, IFITM1, SLC7A11, FSTL1, PCDH7, HSPB1, NDRG1, GDF15, FZD7,
IGF2, FOXQ1, HOXD9, LTBP1, SFRP1, ADAM12, AMIGO2, PRNP, HMGA2, EFNA1, TGFB2, CSRP2, MRC2, RHOB, MMP9, CA2, BIRC5, LOXL1, NPRL3, CEBPD, LPL, PLK2, SIM2, GSN, UBE2C,
SRPX, EBF1, ALDH1A1, FLNC, ZFHX4, KRT19, COL18A1, HOXA2, ZBTB16, ITM2C, NUAK1, GPX3, CLU, RGS2, CXCL1, PTGS2, DLX1, HOOK1, LIMCH1, MGLL, FGFR1, PLOD2, GAS1, MATN2, PDGFRB,
VIM, NFIX, CDH2, TIMP2, IGFBP7, LGALS13, C1QTNF1, HOXA4, TM4SF1, CRYAB, DHRS3, CPE, EGR2, COL6A2, NR4A2, PLAT, EBF2, GATA2, AKAP12, COL4A5, SOCS2, OLFML3, LAMB1, PTGES, COL2A1,
POLR2D, EN1, DLX2, TGFB1I1, EFNA2, TBX15, VGLL3, IRX5, HOXC11, PRC1, PBK, DLGAP5, SHOX2, CADM1, TSPAN13, CXCL14, DUSP12, MRTFA, SMAD7, PTN, MEST, LIPG, PDK4, FBLN2

Transcription factor: HOXC6 (homeobox C6)
